Organism: Homo sapiens
Source: GenCC gene-disease validity submissions

Genes (1):
- TLR3 (toll like receptor 3): limited (unknown, Labcorp Genetics (formerly Invitae)) PMID:17872438 PMID:20472559; strong (autosomal dominant, PanelApp Australia) PMID:17872438 PMID:21911422; strong (autosomal recessive, PanelApp Australia) PMID:17872438 PMID:21911422

Disease: immunodeficiency 83, susceptibility to viral infections
Identifier: MONDO:0800187
